Cell type: Epen_69, allen brain
Species: Homo sapiens
Database: Human Reference Atlas ASCT+B tables
Located in: brain
Organ: allen brain
References: Siletti, Kimberly et al. 2022. "Transcriptomic diversity of cell types across the adult human brain." bioRxiv. https://doi.org/10.1101/2022.10.12.511898; https://doi.org/10.1101/2022.10.12.511898

Gene markers (3):
- RP11-624A4.2
- CAPS (calcyphosine)
- AC018717.1
